Organism: Mus musculus
Source: miEAA, GO Annotations indirect mature

microRNAs (154):
mmu-let-7b-5p, mmu-miR-106b-5p, mmu-miR-10a-5p, mmu-miR-10b-5p, mmu-miR-124-3p, mmu-miR-125b-2-3p, mmu-miR-128-3p, mmu-miR-129-5p, mmu-miR-130b-3p, mmu-miR-136-5p, mmu-miR-138-5p, mmu-miR-139-5p, mmu-miR-141-3p, mmu-miR-144-3p, mmu-miR-148a-3p, mmu-miR-148b-3p, mmu-miR-149-5p, mmu-miR-150-5p, mmu-miR-152-3p, mmu-miR-153-3p, mmu-miR-15a-5p, mmu-miR-17-5p, mmu-miR-181a-5p, mmu-miR-181b-5p, mmu-miR-1843a-5p,
mmu-miR-185-5p, mmu-miR-186-5p, mmu-miR-18a-5p, mmu-miR-1903, mmu-miR-190a-5p, mmu-miR-1927, mmu-miR-1933-3p, mmu-miR-1960, mmu-miR-199a-3p, mmu-miR-199b-3p, mmu-miR-19a-3p, mmu-miR-19b-3p, mmu-miR-200a-3p, mmu-miR-205-5p, mmu-miR-207, mmu-miR-20a-5p, mmu-miR-214-3p, mmu-miR-216a-5p, mmu-miR-217-5p, mmu-miR-218-5p, mmu-miR-21a-5p, mmu-miR-223-3p, mmu-miR-224-5p, mmu-miR-23a-5p, mmu-miR-26a-5p,
mmu-miR-26b-5p, mmu-miR-28a-5p, mmu-miR-290a-5p, mmu-miR-292a-5p, mmu-miR-297a-5p, mmu-miR-29b-2-5p, mmu-miR-301a-3p, mmu-miR-301b-3p, mmu-miR-302c-3p, mmu-miR-3058-5p, mmu-miR-3066-5p, mmu-miR-3074-5p, mmu-miR-3076-5p, mmu-miR-3078-5p, mmu-miR-3093-5p, mmu-miR-3097-5p, mmu-miR-30e-5p, mmu-miR-3108-5p, mmu-miR-3109-3p, mmu-miR-324-3p, mmu-miR-324-5p, mmu-miR-327, mmu-miR-329-3p, mmu-miR-335-3p, mmu-miR-339-5p,
mmu-miR-340-5p, mmu-miR-344d-3p, mmu-miR-344e-3p, mmu-miR-344f-5p, mmu-miR-3473a, mmu-miR-3473c, mmu-miR-3473d, mmu-miR-34b-5p, mmu-miR-3572-3p, mmu-miR-362-3p, mmu-miR-362-5p, mmu-miR-365-3p, mmu-miR-369-3p, mmu-miR-370-3p, mmu-miR-374b-5p, mmu-miR-375-3p, mmu-miR-380-5p, mmu-miR-3971, mmu-miR-410-3p, mmu-miR-425-5p, mmu-miR-448-3p, mmu-miR-450b-3p, mmu-miR-455-3p, mmu-miR-466d-5p, mmu-miR-466f-3p,
mmu-miR-466f-5p, mmu-miR-466h-5p, mmu-miR-466i-3p, mmu-miR-466i-5p, mmu-miR-466j, mmu-miR-466k, mmu-miR-466l-5p, mmu-miR-466m-5p, mmu-miR-466n-5p, mmu-miR-466q, mmu-miR-467f, mmu-miR-486a-5p, mmu-miR-494-3p, mmu-miR-499-5p, mmu-miR-504-5p, mmu-miR-5101, mmu-miR-511-3p, mmu-miR-5128, mmu-miR-539-5p, mmu-miR-541-5p, mmu-miR-568, mmu-miR-582-5p, mmu-miR-590-3p, mmu-miR-592-5p, mmu-miR-615-5p,
mmu-miR-669a-5p, mmu-miR-669c-5p, mmu-miR-669f-3p, mmu-miR-669f-5p, mmu-miR-669h-3p, mmu-miR-669i, mmu-miR-669j, mmu-miR-669k-3p, mmu-miR-669l-5p, mmu-miR-669m-5p, mmu-miR-669n, mmu-miR-669p-5p, mmu-miR-674-5p, mmu-miR-687, mmu-miR-694, mmu-miR-696, mmu-miR-706, mmu-miR-708-5p, mmu-miR-709, mmu-miR-741-3p, mmu-miR-742-3p, mmu-miR-758-3p, mmu-miR-759, mmu-miR-7a-5p, mmu-miR-7b-5p,
mmu-miR-804, mmu-miR-875-3p, mmu-miR-882, mmu-miR-9-5p

microRNA set: myelination (GO:0042552)
